Congenital Deficiency of Pulmonary Surfactant Protein B
Homo sapiens, Rat Genome Database disease ontology annotations

Identifier: DOID:9002379
Synonyms: Congenital Surfactant Protein-B Deficiency; Pulmonary Surfactant Protein B, Deficiency of; Surfactant Protein B Deficiency
Parent terms: is a pulmonary alveolar proteinosis
Evidence codes: IAGP association of genotype and phenotype; IDA direct assay

Genes annotated directly (1):
- SFTPB (surfactant protein B): IAGP PMID:10378403; IAGP from ClinVar PMID:11076040; IAGP from ClinVar PMID:24033266; 1 more | ameliorates, IDA PMID:28581337
